impaired smooth muscle contractility
Mus musculus (genes given as human orthologs), Harmonizome dataset MPO Gene-Phenotype Associations

inability or reduced ability of the smooth muscle to shorten or to develop increased tension (Mammalian Phenotype Ontology, MP_0000740)

Link: http://www.informatics.jax.org/searches/Phat.cgi?id=MP:0000740
Set type: phenotype
Association: gene-phenotype associations from phenotyping studies of knockout mice
Measurement: association by various assays depending on phenotype

Genes (27):
- ACTA2 (actin alpha 2, smooth muscle)
- ADRA1A (adrenoceptor alpha 1A)
- ADRA1B (adrenoceptor alpha 1B)
- APEX1 (apurinic/apyrimidinic endodeoxyribonuclease 1)
- ARHGEF12 (Rho guanine nucleotide exchange factor 12)
- ASIC2 (acid sensing ion channel subunit 2)
- ATP2B4 (ATPase plasma membrane Ca2+ transporting 4)
- CAV1 (caveolin 1)
- CHRM2 (cholinergic receptor muscarinic 2)
- CHRM3 (cholinergic receptor muscarinic 3)
- CHRM4 (cholinergic receptor muscarinic 4)
- DLG1 (discs large MAGUK scaffold protein 1)
- ENTPD1 (ectonucleoside triphosphate diphosphohydrolase 1)
- FGF2 (fibroblast growth factor 2)
- IL10 (interleukin 10)
- IRAG1 (inositol 1,4,5-triphosphate receptor associated 1)
- KCNA5 (potassium voltage-gated channel subfamily A member 5)
- MYH11 (myosin heavy chain 11)
- NCF1 (neutrophil cytosolic factor 1)
- NR1H2 (nuclear receptor subfamily 1 group H member 2)
- NRTN (neurturin)
- P2RY6 (pyrimidinergic receptor P2Y6)
- PRKG1 (protein kinase cGMP-dependent 1)
- REN (renin)
- SLC8A1 (solute carrier family 8 member A1)
- SMTN (smoothelin)
- SMTNL1 (smoothelin like 1)
